Organism: Homo sapiens
Source: Harmonizome dataset GO Biological Process Annotations 2023
Set type: biological process
Association: gene-biological process associations from curated gene annotations
Measurement: association by literature curation

Genes (14):
- BIN2 (bridging integrator 2)
- BIN3 (bridging integrator 3)
- CAVIN2 (caveolae associated protein 2)
- CHMP4A (charged multivesicular body protein 4A)
- EHD2 (EH domain containing 2)
- FNBP1L (formin binding protein 1 like)
- MICALL1 (MICAL like 1)
- PACSIN1 (protein kinase C and casein kinase substrate in neurons 1)
- PACSIN2 (protein kinase C and casein kinase substrate in neurons 2)
- PACSIN3 (protein kinase C and casein kinase substrate in neurons 3)
- SNX18 (sorting nexin 18)
- SNX33 (sorting nexin 33)
- SNX9 (sorting nexin 9)
- WHAMM (WASP homolog associated with actin, golgi membranes and microtubules)

Gene set: plasma membrane tubulation
A modification in a plasma membrane resulting in formation of a tubular invagination. (Gene Ontology, GO_0097320)
Link: http://amigo.geneontology.org/amigo/term/GO_0097320
